Transcription factor: ZNF625 (zinc finger protein 625)
Species: Homo sapiens
Database: ChEA3 tissue library, urinary
Content: genes co-expressed with the factor in samples of this tissue

Co-expressed genes (300):
PTMAP2, RP6-218J18.2, HNRNPA1P43, RP11-295H24.3, PFN1P10, HSP90AB7P, RP13-75G22.1, HNRNPA1P46, WASF4P, RP11-438L7.3, RP11-490K7.1, RP11-129H15.4, NUCKS1P1, IMMTP1, COP1P1, RP11-229A12.2, RP11-313E4.1, EEF1B2P2, RP11-804H8.5, ACTG1P17, RP11-161H23.10, RP11-23F23.3, HNRNPH1P3, RP11-524L6.2, RAP1BP1,
CTC-512J14.7, RPL34P33, NCOR1P1, RP1-146I3.1, RP11-329A14.2, RP11-30M20.1, RPL7P5, NPM1P49, ACTG1P21, HNRNPA1P18, UBBP4, STK24P1, CTB-85P21.1, RPL36AP6, RPL17P51, RBMY2FP, UBE2HP1, HSPA1L, RPS4XP3, ANP32BP3, CBX3P4, DPH3P1, RP1-182O16.1, AFG3L2P1, CTNNA1P1,
RP11-386M24.4, POTEJ, RPL7AP38, RP4-803A2.1, RP11-305L7.5, RP11-829H16.2, AC104076.2, ACTBP11, PRR13P4, CTD-2538A21.1, HNRNPH1P2, RP11-92C4.4, POTEKP, DHX9P1, AC009502.1, CSNK1A1L, RP4-791C19.1, BMPR1AP1, BTF3L4P3, PTMAP8, AC002056.3, DNAJA1P5, RPL18P13, AC111200.7, VTI1BP1,
COX6CP16, PGK1P2, RPL35P5, EIF5P1, RP1-136J15.5, ARL2BPP2, RP11-467L13.4, AC114755.4, RP11-157J24.1, RAP1AP, ANP32BP1, MTRNR2L13, AC108039.1, RP11-166J22.1, AC068137.13, SERBP1P6, RPL7P57, CTA-714B7.4, PDIA3P1, RP3-432I18.1, RP11-32B5.1, RP11-759L5.2, HNRNPA3P1, AC079305.5, RP11-641A6.5,
BRAFP1, RPS7P6, RP11-214N15.5, SNX6P1, ACTR3P3, CTC-398G3.2, RPS23P7, PHOX2A, RP11-343B5.1, HS6ST1P1, RPS17P2, RP11-956A19.1, RPS4XP17, RPL4P3, EEF1A1P17, RPL19P14, RP11-124D2.7, ARL6IP1P1, RP5-836E8.1, RP11-286H14.4, RP11-241J12.3, AC005795.1, B3GNT2P1, RP11-434I12.5, EIF3LP3,
EIF4BP6, RP3-406A7.3, NUCLEOLINP2, RPL17P20, AC016716.1, AC007238.1, RP11-154D3.1, RP11-51O6.1, RP11-147K6.2, UBBP3, RP11-567G24.1, NPM1P43, UBBP1, RP11-514O12.4, CTB-95D12.1, H3-5, RPL7L1P12, RANP3, AC005077.7, RP11-676M6.1, PGAM1P2, TECRP2, RP11-164H5.1, RPS4XP6, RP11-126D17.1,
RP11-1217F2.1, HNRNPA3P2, RP5-837J1.1, PTBP1P, HSPA8P14, RANP4, AC091654.7, AC017079.3, RPL29P24, RP11-369G6.2, RIOK3P1, BTF3P7, RPS8P3, RPL24P4, RBM8B, PPP1R2P6, CTD-2122P11.1, PA2G4P1, ABCD1P5, NPM1P8, YWHAQP7, MTHFD1P1, AC009263.2, RP11-672L10.5, TMED10P1,
AC013470.6, RP11-110J1.2, EIF4A1P10, NACA3P, CHCHD3P3, RP11-204K16.1, PFN1P11, RPL5P29, ST13P18, RP6-29D12.3, RPL30P14, RP11-481K9.4, AC099535.4, DYNLL1P3, SUCLG2P2, CTD-2061E19.1, RP11-480I12.2, UBA52P5, RP4-775C13.1, HNRNPKP1, AC125238.2, RP11-322A17.1, RPLP1P11, RP11-389O22.4, RPS4XP10,
DNAJB1P1, AC092573.2, RPS7P11, KB-1205A7.1, RP11-215P8.1, VWA8P1, ACTBL2, RP11-137N23.1, RP11-347H15.2, AC009413.2, EEF1A1P27, RP3-486I3.4, HMGN2P22, PTGES3P1, CBX3P5, RP11-549B18.3, RP11-265B8.5, FKBP1C, HNRNPA3P15, HMGB1P12, CAP1P2, SLC25A5P5, ALDOAP2, RPL21P13, ATP5PBP7,
CTD-2200P10.1, RANP6, NPM1P6, RPL4P4, SRPK2P1, RPL10P1, SUCLA2P3, RP4-580O19.2, CTD-2102P23.1, RP11-77P16.1, VDAC1P10, RPS15AP9, THAP12P9, RP11-241F15.9, PEBP1P2, RPL7AP66, CTC-448F2.3, PTMAP1, ALDOAP1, PAX4, HSP90B2P, RP11-440K22.1, ELL2P1, AF131215.1, RPL30P2,
GRK6P1, RP11-252I13.1, TTC4P1, RP11-538P18.1, EEF1B2P6, CTB-52I2.4, ACTBP2, PAICSP2, ATP5F1BP1, OLA1P1, HSP90AA6P, CCT5P1, RPSAP28, RPS16P9, RP6-204F4.2, RP11-471G13.2, HMGB1P30, EIF3EP1, R3HDM2P2, RP11-572M11.2, ATP5MC2P1, CDV3P1, BRWD1P1, RPSAP31, AC083862.6,
SNAP23P1, RP5-1041C10.3, RP11-58A17.2, AC000077.2, PTP4A1P2, RP3-510O8.3, RP11-722G7.1, HSPD1P8, AKAP17BP, EIF4A1P6, DNAJA1P3, CYCSP42, RP11-641C17.1, RP11-697N18.1, RPL10L, SDC4P, PFN1P1, TCP1P1, YWHABP1, RP11-388B24.4, RP11-28P17.3, NDUFAF4P1, PSMA6P1, SEPTIN7P8, GOT2P2
